Organism: Homo sapiens
Source: Harmonizome dataset Pathway Commons Protein-Protein Interactions
Set type: interacting protein
Association: protein-protein associations from low-throughput or high-throughput protein-protein interaction data
Measurement: association by data aggregation

Genes (2):
- NRF1 (nuclear respiratory factor 1)
- UBC (ubiquitin C)

Gene set: IPMK
inositol polyphosphate multikinase. This gene encodes a member of the inositol phosphokinase family. The encoded protein has 3-kinase, 5-kinase and 6-kinase activities on phosphorylated inositol substrates. The encoded protein plays an important role in the biosynthesis of inositol 1,3,4,5,6-pentakisphosphate, and has a preferred 5-kinase activity. This gene may play a role in nuclear mRNA export. Pseudogenes of this gene are located on the long arm of chromosome 13 and the short arm of chromosome 19. [provided by RefSeq, Dec 2010] (NCBI Entrez Gene Database, 253430)
Link: http://www.ncbi.nlm.nih.gov/gene/253430
